Organism: Homo sapiens
Source: Enrichr library GO Biological Process 2026
Set type: genes annotated to a Gene Ontology biological process
Resource: http://www.geneontology.org/

Genes (18):
CCR2, EBI3, HAVCR2, IL12A, IL12B, IL12RB1, IL12RB2, IL18, IL18BP, IL23A, IL23R, IL27, IL27RA, IL6ST, LGALS9, NLRP10, SLC11A1, XCL1

Gene list: Regulation of T-helper 1 Type Immune Response (GO:0002825)
